# Dyskinesias

Organism: Homo sapiens
Source: Comparative Toxicogenomics Database

Marker or mechanism genes (6):
- DRD2 (dopamine receptor D2): PMID 16435402
- HTR2A (5-hydroxytryptamine receptor 2A): PMID 11526996
- OPRM1 (opioid receptor mu 1): PMID 16435402
- CP (ceruloplasmin): PMID 12572680
- TSFM (Ts translation elongation factor, mitochondrial): PMID 30297209
- PDYN (prodynorphin): PMID 21984936

Therapeutic target genes (1):
- PPP1R1B (protein phosphatase 1 regulatory inhibitor subunit 1B): PMID 20682746

Identifier: MESH:D020820
